Organism: Homo sapiens
Source: ChEA3 tissue library, ovary
Content: genes co-expressed with the factor in samples of this tissue

Co-expressed genes (300):
LYPLA1P3, OR13C6P, ICE2P1, AC020915.2, RPS15AP6, AC005105.2, RP11-736I10.2, RP11-404K5.2, PIEZO1P2, DNAJA1P4, CHCHD2P8, CTD-2509G16.3, TSGA13, RP11-20P5.2, YWHAZP7, CHTF8P1, BCLAF1P1, MYL12AP1, PCP2, OR2S1P, RP11-438O11.1, SDHCP1, AC109344.1, OR7E125P, SHKBP1,
C11orf87, RP11-561N12.1, RP11-457D20.2, AC092638.2, THPO, EFCAB9, UBE2D3P3, CYP4F29P, AC004980.9, NPM1P2, MSL3, AL121578.7, MTCYBP13, RPS20P21, OAZ3, GBX1, RP11-209M4.1, TCAM1P, MISO1, NLGN4Y, VN1R78P, CFAP52, ATP5F1AP3, HSP90B2P, NGB,
SLC2A5, CICP13, ZBTB8B, RP11-536C10.1, RP11-22C11.1, RPS2P35, ZNF285BP, DCLK3, HCG22, SDCBPP3, GPR155, RP3-486I3.4, FYB2, CTD-2007N20.1, VPS4B, NPM1P10, TOB2P1, IGHV7-56, RP11-333E13.4, MARVELD3, KRT18P5, RP11-574F21.3, KRT18P26, CTD-2116N17.1, AC012454.4,
GABRA1, TPCN1, CYP2T3P, C2orf69, PPP1R11, ABC13-47656900H15.1, GVQW1, SEPTIN8, LINC00933, PHF7, SLC17A4, MKNK2, CPLX3, CNDP1, MVB12B, OR2T29, RP13-347D8.7, RP11-179H18.5, RP4-718P11.1, GLCCI1, RP11-274B21.1, RP11-208P4.1, RP5-859M6.1, KRT18P58, SP5,
NEUROG2, WWOX, AC000095.12, PPM1B, MTCO3P12, OXER1, BRD3OS, RUNDC1, DNAJC18, ERVFRD-3, RP11-252A24.2, RBM6, DEPDC4, AC111200.2, CASP16P, CTD-2410N18.5, STON1-GTF2A1L, SPACA9, SNRNP35, KHDC1, PRSS50, RP11-551L14.4, KRT18P21, ABC12-47964100C23.1, CTC-360J11.4,
RP11-30B1.1, LTB4R, CICP16, PUS10, CFAP299, PNPLA4, CSTL1, SFSWAP, ZNF527, SLC26A10P, RBFOX3, DCAF8L2, SLC14A2, RP11-177C12.4, ZNF132, WFDC1, RP11-548K12.5, RPL3P5, RP11-259G18.2, MVK, MTAPP2, HRH3, PIGA, BAK1P1, CSPG4P5,
EXOC5P1, PKMP2, NPM1P46, SPATA21, KIR3DX1, PLCD4, RP11-173M1.5, HINT1P1, RPL3P12, CDC20B, HNRNPCP6, RP11-169L17.3, RASGEF1B, RP11-497H16.7, NAP1L4P1, CSRP3, HMGB3P1, MMP25, NAAA, FAM3B, EN2, PCDH11X, CPSF7, RP1-179P9.3, H4C12,
TRIM3, RP11-571F15.2, GLP1R, RP11-356C4.6, IL4R, RP11-228M15.1, RP11-274B21.13, HSD17B7P2, ZKSCAN4, TSEN54, JAM2, CHGB, HOXC5, PLEKHG2, ZNF284, RP1-47A17.1, HAUS8, C20orf202, OR7A17, AL645728.1, IL5RA, RP11-551G24.2, PTPRT, GPR12, AC013474.4,
SLC2A3P4, EEF1B2P3, BET1, ICA1, USP37, MYO3A, GLRX3P2, RP11-723O4.3, RGS17, WDR88, DCAF17, STS, EPHA10, HENMT1, SPATA31F2P, ACBD7, KLF8, WDR41, WHAMMP3, YWHAZP6, CD6, ZNF225, DOK1, IL37, SEZ6L2,
SPATA2P1, ZP3, GRAPL, RP11-788M5.3, ATP1B4, CLEC4C, TMCO4, RP13-726E6.2, HPCA, SLC4A10, CD1E, PRXL2C, REXO4, FCAMR, AZU1, AC019109.1, VPS53, GTF2H2C, RBAK-RBAKDN, CD3D, AC026954.6, KRT8P20, TRBV12-3, GYG2P1, IL17RA,
ZNF772, RP4-569D19.5, MARVELD2, MAP1LC3A, RP11-153M7.3, NWD1, BCRP7, VSIG10, PHACTR3, FAM131A, INMT-MINDY4, RPS6P20, TGIF2P1, GPRASP2, TTLL9, GSG1, GOLGA6L1, GTF2IP12, SLC24A4, AC010980.2, TBCEL, RASGRP4, PRR25, ZC3H8, BBS9,
BRMS1L, MRAP2, PPP4R3C, C19orf44, KCTD7, PGAM2, CTD-2207O23.10, MTND5P12, KLLN, SLC25A34, PNPLA1, DNAI1, RANBP1, ARMCX7P, EIF3EP2, KRABD5, DISP1, EPS15, LDC1P, FITM2, CHST4, THA1P, ADAM28, BEST1, NOS1AP

Transcription factor: VENTX (VENT homeobox)
